MNX1 (Homo sapiens): relations recorded in curated interaction databases

MNX1 interacts with COIL (BioGRID) [PMID 34079125]; COPS5 (IntAct/BioGRID) [PMID 21145461]; ELK3 (IntAct/BioGRID) [PMID 35140242]; ETV7 (IntAct/BioGRID) [PMID 35140242]; FEV (IntAct/BioGRID) [PMID 35140242]; IRF4 (IntAct/BioGRID) [PMID 35140242]; LHX3 (IntAct/BioGRID) [PMID 35140242]; NFIA (IntAct/BioGRID) [PMID 35140242]; NFIC (IntAct/BioGRID) [PMID 35140242]; PAX6 (IntAct/BioGRID) [PMID 35140242]; PAX7 (IntAct/BioGRID) [PMID 35140242]; PAX8 (IntAct/BioGRID) [PMID 35140242]; PAX9 (IntAct/BioGRID) [PMID 35140242]; RRBP1 (IntAct/BioGRID) [PMID 30021884]; SEC22B (IntAct/BioGRID) [PMID 30021884]; SOX15 (IntAct/BioGRID) [PMID 35140242]; SOX2 (IntAct/BioGRID) [PMID 35140242]; SP7 (IntAct/BioGRID) [PMID 35140242]; TBR1 (IntAct/BioGRID) [PMID 35140242]; TBXT (IntAct/BioGRID) [PMID 35140242]; TLX1 (IntAct/BioGRID) [PMID 35140242]; TLX2 (IntAct/BioGRID) [PMID 35140242]; TLX3 (IntAct/BioGRID) [PMID 35140242]; TNIP2 (BioGRID) [PMID 27609421]; TRIM25 (BioGRID) [PMID 29117863].
MNX1 interacts with XRCC6 (BioGRID) [PMID 30585729].